Organism: Homo sapiens
Source: Harmonizome dataset GeneRIF Biological Term Annotations
Set type: biological term
Association: gene-biological term associations from literature-supported statements describing functions of genes
Measurement: association by literature curation

Genes (720):
NEWENTRY, HGF, TNFRSF10A, VEGFC, UBE3A, TP53AIP1, GGNBP2, PDCD4, EME1, UGCG, GNLY, PPP2R2B, SLC31A2, ITGB3, MMP9, APOBEC3F, APOBEC3G, SNAI1, PTEN, VPS4A, PDGFRA, PRKDC, TPH2, ABCB1, HTR2C,
STK11, PDZK1, PIK3CG, BRMS1, TNF, EPHA10, HPRT1, KCNH2, CYP2B6, NFKB1, FMO3, GJA1, JUN, CES2, CYP2E1, PPARA, CYP2C19, NFKB2, ABCC4, MDM4, CYP1A2, MIR126, PRDX3, VIM, CYP2C9,
TNFRSF10B, FBXW7, FAT1, GSTM1, NLK, CASP8AP2, KSR1, SLC22A6, MCL1, ADAM12, ADD2, AMACR, ABCC1, PRKAR1A, PPP1R1B, KDM5A, CARTPT, SNCA, EPAS1, BMP7, ALAD, CA12, OSCP1, PDE2A, SAMHD1,
ABCC3, PSMB5, RGS2, SSX2IP, MSH2, E2F1, P2RY12, VEGFA, IHH, PON1, PLAAT4, PRDX6, SCN3A, COG2, UROD, S100A9, TBL1XR1, DDB1, FZD1, ADORA3, SOD1, ADGRF5, BECN1, STAT1, ICAM1,
ATF2, CD34, MAPT, IRS1, BRAF, USP18, SRI, CTSS, PRAME, SLC6A2, PDYN, MDK, NEK2, FLI1, MIR21, EGF, MIR16-1, CD44, TWIST1, MIR181A1, IL24, FASN, MIR451A, ESR1, WNT2B,
GSTA4, NAMPT, MMP2, DNAJC3, PNOC, DCK, ITGB1, HSP90AB1, POLR1G, TXNL1, CYP26A1, BMP6, SCN5A, CCR5, MVP, CYP17A1, IL15, GSTT1, NMU, ACVR1, BRCA2, RETN, PROM1, PIK3CA, RAC1,
SLC16A4, MIR20A, SLC22A11, GHSR, HIPK2, SLC1A2, EPO, RELA, MTHFR, HNF4A, ATP7A, HRAS, ABL1, NEK11, MIR15A, CDH13, MCPH1, PTGES3, CDKN1A, VDR, BIRC5, ROR1, SLC29A1, CACUL1, MAPK3,
XRCC6, NRP1, ALCAM, POU5F1, IL13, P2RY1, GLRA1, C19orf48P, TOP2B, ALK, ADAMTS13, XRCC1, NCAM1, SLC6A9, MCTS1, WT1, PTK2B, YBX1, RUNX1, TP73, MAPK8, HLA-DQA1, SLCO1A2, PECAM1, CTTN,
AURKB, CBS, HCAR2, RPL39L, LCN2, F3, PSMD9, SRC, SEMG1, OPRM1, SPARC, ABCB5, MIR216A, CCN2, ADRA2C, PIAS3, SKP2, CDH19, UGT1A6, ASAP1, MAP2K1, ATP7B, PRKCA, CYP3A4, TGFB1,
DTNBP1, SLC10A2, MIR181A2, LRP6, GYPA, ASAH1, TIPE2, KDR, SLC19A1, TRPA1, RTN1, MIR375, IGF1R, CHRNA5, CYP3A7, TNFRSF11B, BSG, MKI67, SLC28A1, B2M, UGT1A1, KRAS, RET, SLC6A4, EGFR,
RBL2, HK2, MIR17, AURKA, ABCB11, PLA2G6, NRAS, BMPR2, TRAPPC9, RRM2, MIR199B, FHIT, ANXA2, NT5C3A, MIR210, GRP, NAT2, AHR, SLC7A5, ABCC5, MIR18A, PTPRC, SELP, AKR1C2, POR,
ADAM17, PAGE5, CIP2A, ADRB2, RBBP9, CD274, RACK1, TRIM5, AKT1, APP, EHMT2, DNAJC15, RPSA, CSNK2A1, SLC22A16, UBE2I, FOXD1, MIR205, ZBTB7A, KDM1A, SLC67A1, H2AX, DCDC2, USP7, ACE,
SLC22A2, MET, ERBB2, ROMO1, SALL4, TPT1, GLA, SMC1A, RBM17, SULT1A3, MMP7, BCHE, CRP, EGR1, TGFBR3, CD96, LPAR2, PIM1, SIRT2, ITGB7, CISH, HDAC2, TPP1, CAT, TUBB,
SELPLG, CRTC2, AGPS, RHOA, CXCR2, KEAP1, PIN1, KCNQ2, IL6, DCBLD2, KLK3, NUAK2, ANP32A, RAD51C, YY1, ADH4, PEBP1, SEPTIN9, RASSF1, DPYD, MYOC, CSF1R, MGMT, NPC1, BRIP1,
CD19, TFAP2B, CHEK2, SHC1, ANKK1, TNFSF10, BCL2L1, DKK1, NR1I3, MIR326, DEXI, AQP9, TOP1, NDRG2, ANXA3, RPL6, CTNNB1, IFNG, BLM, RPS6KA6, CCL5, KIF11, IL1RN, ARNT, GSTA1,
DRD2, ADRA1D, GSTK1, BCL2L11, ELAVL1, FLT1, SPDYA, BACE1, HRH3, IFNL4, GADD45A, SLC22A5, IL2, PDGFRB, ERCC4, GLUL, SCN8A, NEDD9, XBP1, KDM4A, MAPDA, CASP6, ATG4B, DDX53, NR3C1,
NHERF1, ALKBH5, DISC1, EZH2, HTRA2, TERT, PLCB3, IFNA1, SOS2, PPARG, MT3, CTSD, POLR1H, RAD51, FKBP4, MIR140, MAPKAPK2, PDE5A, SLC31A1, TNFRSF25, SLC6A11, BAG3, SLC15A2, NUCB2, SULT1A1,
ADORA2A, LOXL2, MIR195, CRBN, NAA10, IL23R, CAV1, EWSR1, OPRD1, ABCG2, HSPB1, SLCO1B1, TTC12, KCNA2, SLC8A1, MIR320A, COMT, SHH, XIAP, EP300, AICDA, CRH, PELP1, ANXA1, SLC22A8,
MIR27A, PRKCH, MTOR, GLI1, CYP2D6, FDPS, ITGAV, BMX, UBB, IL10, MAPK14, DRD3, EPPIN, CENPW, NLRP3, TGM2, NQO1, CDK2, HIF1A, RB1, CXCL10, PDCD1, MKNK2, SERPINA1, TOP2A,
NOTCH1, SLCO2B1, MIR143, PTPN1, TP53I11, FASLG, NBN, HLA-B, SLPI, BCL2L2, GCG, TPMT, BMI1, CTSB, ERG, EIF4E, CD40LG, NFE2L2, HTR1B, CHEK1, NR1I2, IDH2, FKBP1A, PRKCD, BIRC7,
BCR, HCRTR2, WWC1, NAA40, AR, MIR150, SLC8A2, YAP1, INPP4B, SGTA, ADRB1, RAF1, HCK, REST, EPHA2, XPC, NPSR1, MPO, TYMS, ATAD3A, FGF2, NCR3, ABCC10, CYP2A6, ERCC2,
JAK2, CDH1, UGT3A1, UNC5A, TIAM1, PTGS2, CLU, NCOA3, GNB3, MAD2L1, CRKL, HHAT, THBS1, CYP2C8, FAAH, IL1A, CD28, PARP1, SLC25A43, BAD, NFYB, MYO5A, NUCLEOLIN, MIR130A, TRPV1,
CD40, BDNF, TGFBR2, GABRA2, GSC, HSPA5, CDH2, TCL1A, RPS6KA2, CHRM2, EPHX1, HNF1A, KLF8, FAS, NPPC, PLK1, STMN1, WLS, TRPM8, KLK13, HLA-DRB1, HTR6, PRKCZ, RRM1, CSTA,
CDC42, SESN2, CA9, HOXC6, TUBA4A, SLCO1B3, CRHR1, LAMC1, PGRMC1, ETV6, USO1, SDCBP, SLC15A1, CRADD, DRD1, DYSF, PTGS1, ZBTB16, MIR130B, UGT1A7, ENTPD5, COQ7, RNASET2, IL4, BRCA1,
CYP3A5, KIT, TP53, RORC, UGT1A4, SCN1A, CDKN1B, PTP4A3, SYK, CYP1A1, KCNN4, ADIPOQ, ACADVL, SLC6A15, GSTP1, BCL2, LIPG, ITGA4, VKORC1, AQP5, HRH4, ERBB3, CES1, ERCC1, DNASE1L3,
SAA1, NFKBIA, SLC7A11, CREB1, DRD4, LAPTM4B, MIR146A, MYC, ITPA, MLLT11, KCNN3, ALB, NEK6, EIF4EBP1, PPARGC1A, MIR106B, SLC1A3, ALDH2, CUL3, FOXP3, FGFR4, BACH2, IMPDH1, MIR487A, SLC8A3,
SKIL, CES1P1, HLA-A, KAT2B, MRGPRD, TUBB3, CCL17, HSPA1A, HMGB1, NPY, PRKAG2, XRCC5, STAT3, TNFRSF8, PMEL, ORM1, ABCA3, CTLA4, BTRC, APAF1, PRDX2, RIC3, SLC47A1, PRKCB, HTR2A,
SLC36A1, SIRT1, PRDX1, GKN1, CDK5, NRG1, MAPK1, VHL, HDAC6, BTK, TLR3, SERPINB3, MIR100, ARF1, SLC6A3, SLC29A2, CYP46A1, KCNQ1, MDM2, ABCC2, CASP1, SCN2A, F7, APEX1, PDPN,
ICAM3, CFTR, FOXM1, CD9, ACTN4, POSTN, SRXN1, NAT1, MTDH, RALBP1, UGT2B15, BAG1, HTR3B, PMAIP1, ATP1B1, LDLR, UGT1A9, HMOX1, TXN, GABRG2

Set: drug
